GO term: maleylacetoacetate isomerase activity
Species: Gallus gallus
Database: Gene Ontology annotations
Description: Catalysis of the reaction: 4-maleylacetoacetate = 4-fumarylacetoacetate.
Identifier: GO:0016034
Parent terms: is a cis-trans isomerase activity
Aspect: molecular function
Evidence codes: IEA electronic annotation

Genes annotated directly (1):
- GSTZ1 (glutathione S-transferase zeta 1): enables, IEA
